# Lekr1

Organism: Mus musculus
Source: miEAA, miRTarBase mature

microRNAs (3):
mmu-miR-338-5p, mmu-miR-665-3p, mmu-miR-669f-3p
